Synaptic term: presynaptic endocytic zone
Species: Homo sapiens
Database: SynGO expert annotations, shown on human orthologs
Identifier: GO:0098833
Parent terms: under presynapse
Child terms with annotated genes: presynaptic endocytic zone membrane (17)

Genes annotated directly (5):
- AMPH (amphiphysin): (Intact tissue, Antibody, Super resolution) PMID 23785143
- ITSN1 (intersectin 1): (Intact tissue, Antibody, Super resolution, Confocal) PMID 23633571
- MYO6 (myosin VI): (Intact tissue, Antibody, Electron Microscopy, Confocal) PMID 19744958
- PACSIN1 (protein kinase C and casein kinase substrate in neurons 1): (Intact tissue, Antibody, Super resolution, Confocal) PMID 23785143
- VPS35 (VPS35 retromer complex component): (Intact tissue, Cultured neurons, Antibody, Electron Microscopy, Confocal) PMID 28482024

Further genes annotated to more specific terms (16):
AP2S1, SNAP91, AP2M1, EPS15L1, DNM1, DNAJC6, EPS15, PICALM, CTBP1, AP2B1, CLTB, DNM1L, EPN1, PIP5K1C, CLTC, CLTA
